colon adenocarcinoma
Xenopus laevis, Alliance of Genome Resources disease annotations

A colon carcinoma that derives from epithelial cells of glandular origin.

Identifier: DOID:234
Synonyms: adenocarcinoma of colon; adenocarcinoma of the colon; colonic adenocarcinoma
Parent terms: is a colorectal adenocarcinoma; is a large intestine adenocarcinoma; is a colon carcinoma
Child terms with annotated genes: colon signet ring adenocarcinoma (2)
Evidence codes: IEA electronic annotation

Associated genes (83):
- myd88.L (myeloid differentiation primary response 88 L homeolog): implicated via orthology, IEA based on MYD88 (Hsa)
- srsf5.S (serine/arginine-rich splicing factor 5 S homeolog): marker via orthology, IEA based on SRSF5 (Hsa)
- srsf4.S (serine/arginine-rich splicing factor 4 S homeolog): marker via orthology, IEA based on SRSF4 (Hsa)
- gstk1.L (glutathione S-transferase kappa 1 L homeolog): marker via orthology, IEA based on GSTK1 (Hsa)
- bcl2.L (B-cell CLL/lymphoma 2 L homeolog): marker via orthology, IEA based on BCL2 (Hsa)
- bax.S (BCL2-associated X protein S homeolog): implicated via orthology, IEA based on BAX (Hsa)
- fosl1.L (FOS-like antigen 1 L homeolog): marker via orthology, IEA based on FOSL1 (Hsa)
- mmp9.2.L (matrix metallopeptidase 9 gene 2 L homeolog): marker via orthology, IEA based on MMP9 (Hsa)
- mmp9.2.S (matrix metallopeptidase 9 gene 2 S homeolog): marker via orthology, IEA based on MMP9 (Hsa)
- rnaset2.L (ribonuclease T2 L homeolog): implicated via orthology, IEA based on RNASET2 (Hsa)
- gata1.L (GATA binding protein 1 L homeolog): implicated via orthology, IEA based on GATA1 (Hsa)
- stat6.L (signal transducer and activator of transcription 6 L homeolog): implicated via orthology, IEA based on STAT6 (Hsa)
- eef2.S (eukaryotic translation elongation factor 2, gene 1 S homeolog): marker via orthology, IEA based on EEF2 (Hsa)
- kdm6a.S (lysine demethylase 6A S homeolog): implicated via orthology, IEA based on KDM6A (Hsa)
- lox.L (lysyl oxidase L homeolog): implicated via orthology, IEA based on LOX (Hsa)
- foxa1.L (forkhead box A1 L homeolog): marker via orthology, IEA based on FOXA1 (Hsa)
- chd4.L (chromodomain helicase DNA binding protein 4 L homeolog): implicated via orthology, IEA based on CHD4 (Hsa)
- gstp1.L (glutathione S-transferase pi 1 L homeolog): marker via orthology, IEA based on GSTP1 (Hsa)
- stat1.S (signal transducer and activator of transcription 1 S homeolog): implicated via orthology, IEA based on STAT1 (Hsa)
- cyp24a1.S (cytochrome P450 family 24 subfamily A member 1 S homeolog): marker via orthology, IEA based on CYP24A1 (Hsa)
- jak2.L (Janus kinase 2 (a protein tyrosine kinase) L homeolog): marker via orthology, IEA based on JAK2 (Hsa) | implicated via orthology, IEA based on JAK2 (Hsa)
- fosl2.S (FOS-like antigen 2 S homeolog): marker via orthology, IEA based on FOSL2 (Hsa)
- stat5b.S (signal transducer and activator of transcription 5B S homeolog): implicated via orthology, IEA based on STAT5B (Hsa)
- pfas.S (phosphoribosylformylglycinamidine synthase S homeolog): marker via orthology, IEA based on PFAS (Hsa)
- mapk1.L (mitogen-activated protein kinase 1 L homeolog): implicated via orthology, IEA based on MAPK1 (Hsa)
- kdm6a.L (lysine demethylase 6A L homeolog): implicated via orthology, IEA based on KDM6A (Hsa)
- tgfb1.L (transforming growth factor beta 1 L homeolog): implicated via orthology, IEA based on TGFB1 (Hsa)
- gata1.S (GATA binding protein 1 S homeolog): implicated via orthology, IEA based on GATA1 (Hsa)
- src.S (SRC proto-oncogene, non-receptor tyrosine kinase S homeolog): implicated via orthology, IEA based on SRC (Hsa)
- nos2.S (nitric oxide synthase 2 S homeolog): marker via orthology, IEA based on NOS2 (Hsa)
- pik3ca.S (phosphatidylinositol-4,5-bisphosphate 3-kinase catalytic subunit alpha S homeolog): implicated via orthology, IEA based on PIK3CA (Hsa)
- chd4.S (chromodomain helicase DNA binding protein 4 S homeolog): implicated via orthology, IEA based on CHD4 (Hsa)
- stat6.S (signal transducer and activator of transcription 6 S homeolog): implicated via orthology, IEA based on STAT6 (Hsa)
- daxx.L (death-associated protein 6 L homeolog): marker via orthology, IEA based on DAXX (Hsa)
- abhd5.S (abhydrolase domain containing 5 S homeolog): implicated via orthology, IEA based on ABHD5 (Hsa) | marker via orthology, IEA based on ABHD5 (Hsa)
- abhd5.L (abhydrolase domain containing 5 L homeolog): marker via orthology, IEA based on ABHD5 (Hsa) | implicated via orthology, IEA based on ABHD5 (Hsa)
- pcsk5.L (proprotein convertase subtilisin/kexin type 5 L homeolog): marker via orthology, IEA based on PCSK5 (Hsa)
- tet2.S (tet methylcytosine dioxygenase 2 S homeolog): marker via orthology, IEA based on TET2 (Hsa)
- pik3r3.S (phosphoinositide-3-kinase regulatory subunit 3 S homeolog): implicated via orthology, IEA based on PIK3R3 (Hsa)
- eef2.L (eukaryotic translation elongation factor 2, gene 1 L homeolog): marker via orthology, IEA based on EEF2 (Hsa)
- map2k7.S (mitogen-activated protein kinase kinase 7 S homeolog): implicated via orthology, IEA based on MAP2K7 (Hsa)
- mmp9.S (matrix metallopeptidase 9 gene 1 S homeolog): marker via orthology, IEA based on MMP9 (Hsa)
- srsf5.L (serine/arginine-rich splicing factor 5 L homeolog): marker via orthology, IEA based on SRSF5 (Hsa)
- fosl1.S (FOS-like antigen 1 S homeolog): marker via orthology, IEA based on FOSL1 (Hsa)
- myd88.S (myeloid differentiation primary response 88 S homeolog): implicated via orthology, IEA based on MYD88 (Hsa)
- pik3ca.L (phosphatidylinositol-4,5-bisphosphate 3-kinase catalytic subunit alpha L homeolog): implicated via orthology, IEA based on PIK3CA (Hsa)
- cyp24a1.L (cytochrome P450 family 24 subfamily A member 1 L homeolog): marker via orthology, IEA based on CYP24A1 (Hsa)
- eef2.2.S (eukaryotic translation elongation factor 2, gene 2 S homeolog): marker via orthology, IEA based on EEF2 (Hsa)
- ubr5.L (ubiquitin protein ligase E3 component n-recognin 5 L homeolog): implicated via orthology, IEA based on UBR5 (Hsa)
- mapk1.S (mitogen-activated protein kinase 1 S homeolog): implicated via orthology, IEA based on MAPK1 (Hsa)
- stat3.L (signal transducer and activator of transcription 3 gene 1 L homeolog): marker via orthology, IEA based on STAT3 (Hsa)
- src.L (SRC proto-oncogene, non-receptor tyrosine kinase L homeolog): implicated via orthology, IEA based on SRC (Hsa)
- fech.S (ferrochelatase S homeolog): marker via orthology, IEA based on FECH (Hsa)
- anxa7.L (annexin A7 L homeolog): marker via orthology, IEA based on ANXA7 (Hsa)
- lox.S (lysyl oxidase S homeolog): implicated via orthology, IEA based on LOX (Hsa)
- anxa7.S (annexin A7 S homeolog): marker via orthology, IEA based on ANXA7 (Hsa)
- smc2.L (structural maintenance of chromosomes 2 L homeolog): implicated via orthology, IEA based on SMC2 (Hsa)
- srsf4.L (serine/arginine-rich splicing factor 4 L homeolog): marker via orthology, IEA based on SRSF4 (Hsa)
- ca12.L (carbonic anhydrase XII L homeolog): marker via orthology, IEA based on CA12 (Hsa)
- mmp2.S (matrix metallopeptidase 2 S homeolog): marker via orthology, IEA based on MMP2 (Hsa)
- nos2.L (nitric oxide synthase 2 L homeolog): marker via orthology, IEA based on NOS2 (Hsa)
- map2k7.L (mitogen-activated protein kinase kinase 7 L homeolog): implicated via orthology, IEA based on MAP2K7 (Hsa)
- gstt1.L (glutathione S-transferase theta 1 L homeolog): marker via orthology, IEA based on GSTT1 (Hsa)
- bax.L (BCL2-associated X protein L homeolog): implicated via orthology, IEA based on BAX (Hsa)
- pik3r3.L (phosphoinositide-3-kinase regulatory subunit 3 L homeolog): implicated via orthology, IEA based on PIK3R3 (Hsa)
- stat5b.L (signal transducer and activator of transcription 5B L homeolog): implicated via orthology, IEA based on STAT5B (Hsa)
- gstk1.S (glutathione S-transferase kappa 1 S homeolog): marker via orthology, IEA based on GSTK1 (Hsa)
- pcsk5.S (proprotein convertase subtilisin/kexin type 5 S homeolog): marker via orthology, IEA based on PCSK5 (Hsa)
- gsto1.L (glutathione S-transferase omega 1 L homeolog): marker via orthology, IEA based on GSTO1 (Hsa)
- fosl2.L (FOS-like antigen 2 L homeolog): marker via orthology, IEA based on FOSL2 (Hsa)
- tgfb1.S (transforming growth factor beta 1 S homeolog): implicated via orthology, IEA based on TGFB1 (Hsa)
- srsf6.L (serine/arginine-rich splicing factor 6 L homeolog): marker via orthology, IEA based on SRSF6 (Hsa)
- foxa1.S (forkhead box A1 S homeolog): marker via orthology, IEA based on FOXA1 (Hsa)
- stat1.L (signal transducer and activator of transcription 1 L homeolog): implicated via orthology, IEA based on STAT1 (Hsa)
- jak2.S (Janus kinase 2 (a protein tyrosine kinase) S homeolog): marker via orthology, IEA based on JAK2 (Hsa) | implicated via orthology, IEA based on JAK2 (Hsa)
- gsto1.S (glutathione S-transferase omega 1 S homeolog): marker via orthology, IEA based on GSTO1 (Hsa)
- bcl2.S (B-cell CLL/lymphoma 2 S homeolog): marker via orthology, IEA based on BCL2 (Hsa)
- srsf6.S (serine/arginine-rich splicing factor 6 S homeolog): marker via orthology, IEA based on SRSF6 (Hsa)
- smc2.S (structural maintenance of chromosomes 2 S homeolog): implicated via orthology, IEA based on SMC2 (Hsa)
- ubr5.S (ubiquitin protein ligase E3 component n-recognin 5 S homeolog): implicated via orthology, IEA based on UBR5 (Hsa)
- rac1.L (Rac family small GTPase 1 L homeolog): marker via orthology, IEA based on RAC1 (Hsa)
- tet2.L (tet methylcytosine dioxygenase 2 L homeolog): marker via orthology, IEA based on TET2 (Hsa)
- fech.L (ferrochelatase L homeolog): marker via orthology, IEA based on FECH (Hsa)

Further genes annotated to more specific terms (2):
- runx1.L (RUNX family transcription factor 1 L homeolog)
- runx1.S (RUNX family transcription factor 1 S homeolog)
